Cell type: Meg, Bone
Species: Mus musculus
Database: singleCellBase
Papers: Mouse models of neutropenia reveal progenitor-stage-specific defects
Tissue: Bone

Markers, PMID 32494068 (2):
- Kit (Kit proto-oncogene receptor tyrosine kinase)
- Cd34 (CD34 antigen)
